Urea cycle disorders
Homo sapiens, Enrichr library Rare Diseases AutoRIF ARCHS4 Predictions

Set type: genes associated with a disease
Resource: https://amp.pharm.mssm.edu/geneshot/

Genes (200):
A1CF, AADAC, ABCB11, ABCB4, ABCC6, ABCG5, ABCG8, ACAA1, ACOT12, ACOX2, ACSM2A, ACSM2B, ACSM5, ACY1, ADH1A, ADH1C, ADH4, ADH6, AFM, AGT, AGXT, AGXT2, AKR1C4, ALB, ALDH4A1,
AMBP, AMDHD1, ANG, ANGPTL3, AOX1, APCS, APOA5, APOC1, APOC2, APOC3, APOC4-APOC2, APOF, APOH, ARG1, ASGR2, ASL, BAAT, BHMT, BHMT2, C1orf115, C2, C3, C3P1, C4A, C4B,
C4BPA, C5, C6, C8A, C8B, C9, CERS2, CES2, CFB, CFH, CFHR2, CFHR3, CFHR4, CFHR5, CLUH, CPB2, CREB3L3, CYP2A6, CYP2C18, CYP2C8, CYP2C9, CYP2D6, CYP2E1, CYP2J2, CYP4A11,
CYP4A22, CYP4F12, CYP4F2, CYP8B1, DPYS, EHHADH, ENTPD5, EPHX1, F11, F12, F13B, F2, F5, F7, F9, FGA, FGB, FGG, FGL1, FMO3, FMO5, FTCD, G6PC1, GBP7, GJB1,
GLUD1, GLYCTK, GNMT, GPT, GYS2, HABP2, HAO1, HAO2, HGD, HGFAC, HNF4A, HP, HPD, HPN, HPR, HPX, HRG, HSD17B6, HYAL1, INHBC, ITIH1, ITIH2, ITIH3, ITIH4, KHK,
KNG1, LDHD, MAOB, MASP2, MAT1A, MBL2, MGAT4B, MLXIPL, MST1, MST1P2, MTARC2, MTND4P20, NAT2, NR1H4, NR1I2, NUCB1, ORM1, ORM2, OTC, PAH, PC, PCK1, PCK2, PCSK6, PCYT2,
PLA2G12B, PLG, PLGLB2, PON1, POR, PROC, PRODH2, RBP4, RBP5, RGN, RP4-608O15.3, RP5-966M1.6, SAA4, SEC16B, SELENOP, SEPHS2, SERPINA1, SERPINA4, SERPINA7, SERPINC1, SERPIND1, SERPINF2, SHMT1, SLC10A1, SLC22A1,
SLC22A7, SLC25A47, SLC27A2, SLC28A1, SLC2A2, SLC38A3, SLC39A14, SLCO1B1, TAT, TDO2, TF, TFR2, TM4SF5, TMEM82, TMPRSS6, TMT1A, TST, UGT1A3, UGT1A4, UGT1A9, UGT2B10, UGT2B4, UGT2B7, UROC1, VTN
